Organism: Mus musculus
Source: Rat Genome Database disease ontology annotations
Further genes annotated only to more specific terms: 7178
Evidence codes: IAGP association of genotype and phenotype; ISO sequence orthology

Genes annotated directly (2):
- Mgat2 (mannoside acetylglucosaminyltransferase 2): IAGP PMID:11805078
- Tmprss15 (transmembrane protease, serine 15): ISO PMID:11719902

Disease: Congenital, Hereditary, and Neonatal Diseases and Abnormalities
Diseases existing at birth and often before birth, or that develop during the first month of life (INFANT, NEWBORN, DISEASES), regardless of causation. Of these diseases, those characterized by structural deformities are termed CONGENITAL ABNORMALITIES.
Identifier: DOID:9004324
Synonyms: Congenital Disorder; Congenital Disorders; Neonatal Diseases and Abnormalities
Parent terms: is a Developmental Disease
Child terms with annotated genes: Sandestig-Stefanova syndrome (1); genetic disease (6697); Fetal Diseases (344); Infant, Newborn, Diseases (739); Congenital Abnormalities (3584)
